Organism: Homo sapiens
Source: Enrichr library lncHUB lncRNA Co-Expression
Set type: genes whose expression correlates most with the named gene across public RNA-seq samples
Resource: https://amp.pharm.mssm.edu/lnchub/

Genes (100):
- METAP1 (methionyl aminopeptidase 1)
- JMJD7-PLA2G4B (JMJD7-PLA2G4B readthrough)
- ADGRF4 (adhesion G protein-coupled receptor F4)
- DENND2C (DENN domain containing 2C)
- PERP (p53 apoptosis effector related to PMP22)
- SLC52A1 (solute carrier family 52 member 1)
- WNT7B (Wnt family member 7B)
- MEAK7 (MTOR associated protein MEAK7)
- ALG1L1P (ALG1 like 1, pseudogene)
- GJB5 (gap junction protein beta 5)
- RARG (retinoic acid receptor gamma)
- PAK6 (p21 (RAC1) activated kinase 6)
- GNA15 (G protein subunit alpha 15)
- SSH3 (slingshot protein phosphatase 3)
- KRT5 (keratin 5)
- SLC25A28 (solute carrier family 25 member 28)
- SOX7 (SRY-box transcription factor 7)
- PLEKHN1 (pleckstrin homology domain containing N1)
- SFN (stratifin)
- GPR87 (G protein-coupled receptor 87)
- CLMB (calcimembrin)
- IRF6 (interferon regulatory factor 6)
- TMEM40 (transmembrane protein 40)
- SACK1C (scaffolding CK1 anchoring protein C)
- PLCH2 (phospholipase C eta 2)
- PADI3 (peptidyl arginine deiminase 3)
- GRHL3 (grainyhead like transcription factor 3)
- IL20RB (interleukin 20 receptor subunit beta)
- TMEM79 (transmembrane protein 79)
- ZNF385A (zinc finger protein 385A)
- S100A11 (S100 calcium binding protein A11)
- S100A2 (S100 calcium binding protein A2)
- RHOV (ras homolog family member V)
- TP63 (tumor protein p63)
- NIPAL4 (NIPA like domain containing 4)
- AQP3 (aquaporin 3 (Gill blood group))
- TP53AIP1 (tumor protein p53 regulated apoptosis inducing protein 1)
- LAD1 (ladinin 1)
- MTA2 (metastasis associated 1 family member 2)
- TBX6 (T-box transcription factor 6)
- INKA1 (inka box actin regulator 1)
- GJB4 (gap junction protein beta 4)
- MICALL1 (MICAL like 1)
- DUSP7 (dual specificity phosphatase 7)
- DLK2 (delta like non-canonical Notch ligand 2)
- ARHGAP23 (Rho GTPase activating protein 23)
- CERS3 (ceramide synthase 3)
- CDC42BPG (CDC42 binding protein kinase gamma)
- ARHGEF19 (Rho guanine nucleotide exchange factor 19)
- BLCAP (BLCAP apoptosis inducing factor)
- NECTIN1 (nectin cell adhesion molecule 1)
- EVPLL (envoplakin like)
- MOB3C (MOB kinase activator 3C)
- HCAR3 (hydroxycarboxylic acid receptor 3)
- CLEC2B (C-type lectin domain family 2 member B)
- FAT2 (FAT atypical cadherin 2)
- SEMA3F (semaphorin 3F)
- CAPNS2 (calpain small subunit 2)
- SOX15 (SRY-box transcription factor 15)
- ZSCAN5C (zinc finger and SCAN domain containing 5C)
- COL7A1 (collagen type VII alpha 1 chain)
- PRRG4 (proline rich and Gla domain 4)
- ANXA8L1 (annexin A8 like 1)
- CAPN1 (calpain 1)
- PROM2 (prominin 2)
- ANXA8 (annexin A8)
- OR5M11 (olfactory receptor family 5 subfamily M member 11)
- GLTP (glycolipid transfer protein)
- HCAR2 (hydroxycarboxylic acid receptor 2)
- S1PR5 (sphingosine-1-phosphate receptor 5)
- KRTAP5-9 (keratin associated protein 5-9)
- RHBDL2 (rhomboid like 2)
- NTF4 (neurotrophin 4)
- GJB3 (gap junction protein beta 3)
- CLCA2 (chloride channel accessory 2)
- CRYBG2 (crystallin beta-gamma domain containing 2)
- RAPGEFL1 (Rap guanine nucleotide exchange factor like 1)
- PLA2G4B (phospholipase A2 group IVB)
- SYTL1 (synaptotagmin like 1)
- FAM110A (family with sequence similarity 110 member A)
- DSC3 (desmocollin 3)
- LYPD3 (LY6/PLAUR domain containing 3)
- PLEKHH3 (pleckstrin homology, MyTH4 and FERM domain containing H3)
- JMJD7 (jumonji domain containing 7)
- DGKA (diacylglycerol kinase alpha)
- FANCE (FA complementation group E)
- ID1 (inhibitor of DNA binding 1)
- ADAD2 (adenosine deaminase domain containing 2)
- RIPK4 (receptor interacting serine/threonine kinase 4)
- ZNF750 (zinc finger protein 750)
- REEP4 (receptor accessory protein 4)
- ATP1B3 (ATPase Na+/K+ transporting subunit beta 3)
- TRIM29 (tripartite motif containing 29)
- TACSTD2 (tumor associated calcium signal transducer 2)
- HSPB1 (heat shock protein family B (small) member 1)
- PPP1R13L (protein phosphatase 1 regulatory subunit 13 like)
- PARD6G (par-6 family cell polarity regulator gamma)
- EVPL (envoplakin)
- SDC1 (syndecan 1)
- USP31 (ubiquitin specific peptidase 31)

Gene set: LINC02784
